Disease: X-linked monogenic disease
Species: Xenopus tropicalis
Database: Alliance of Genome Resources disease annotations
Description: A monogenic disease that has material basis in mutations in genes on the X chromosome.
Identifier: DOID:0050735
Synonyms: Genetic Diseases, X Chromosome Linked; X-linked disease; X-linked genetic disease; X-linked inheritance
Parent terms: is a monogenic disease
Child terms with annotated genes: X-linked nonsyndromic deafness (7); Ogden syndrome (1); X-linked hereditary ataxia (3); congenital nonspherocytic hemolytic anemia 1 (1); dilated cardiomyopathy 3C (1); X-linked cleft palate with or without ankyloglossia (1); developmental and epileptic encephalopathy 90 (1); X-linked spermatogenic failure 4 (1); X-linked dominant disease (58); X-linked recessive disease (250); ovarian dysgenesis 2 (1); reducing body myopathy 1B (1); primary ovarian insufficiency 1 (1); cataract 40 (1); retinitis pigmentosa 3 (3); retinitis pigmentosa 2 (2); X-linked cone-rod dystrophy 1 (1); X-linked exudative vitreoretinopathy 2 (1); X-linked cardiac valvular dysplasia (1); 46,XY sex reversal 2 (1); X-linked panhypopituitarism (2); Melnick-Needles syndrome (1); syndromic microphthalmia 13 (1); Abruzzo-Erickson syndrome (1); X-linked reticulate pigmentary disorder (1); Meester-Loeys syndrome (1); congenital bilateral absence of vas deferens (2); X-linked thrombophilia due to factor IX defect (1); McLeod syndrome (1); X-linked retinitis pigmentosa and sinorespiratory infections (1); alpha-thalassemia myelodysplasia syndrome (1); terminal osseous dysplasia (1); corpus callosum agenesis-abnormal genitalia syndrome (1); X-linked lissencephaly 2 (1); X-linked lissencephaly 1 (1); favism (1); Fabry disease (5); androgen insensitivity syndrome (3); combined T cell and B cell immunodeficiency (25); Isolated Noncompaction of the Ventricular Myocardium (23); X-Linked Macular Dystrophy (1); X-Linked Intellectual Developmental Disorders (141); Congenital Heart Defects, X-Linked (1); Epilepsy, X-linked, with or without impaired intellectual development and dysmorphic features (1); ornithine carbamoyltransferase deficiency (1); Choroideremia (1)
Further genes annotated only to more specific terms: 411
Evidence codes: IEA electronic annotation

Associated genes (3):
- ar (androgen receptor): implicated via orthology, IEA based on AR (Hsa)
- ikbkg (inhibitor of nuclear factor kappa B kinase subunit gamma): implicated via orthology, IEA based on IKBKG (Hsa)
- l1cam (L1 cell adhesion molecule): implicated via orthology, IEA based on L1CAM (Hsa)
